Organism: Homo sapiens
Source: miEAA, HMDD precursor

microRNAs (2):
- hsa-mir-372
- hsa-mir-373

microRNA set: Cerebellum Cancer
